# myoclonic dystonia 11

Organism: Rattus norvegicus
Source: Rat Genome Database disease ontology annotations
Evidence codes: ISO sequence orthology; ISS sequence or structural similarity

A myoclonic dystonia that is characterized by myoclonic jerks affecting mostly proximal muscles, and has material basis in autosomal dominant inheritance of heterozygous mutation in the epsilon-sarcoglycan gene (SGCE) on chromosome 7q21.

Genes annotated directly (1):
- Sgce (sarcoglycan, epsilon): ISO from OMIM; ISO from ClinVar PMID:12821748; ISS from MouseDO

Identifier: DOID:0090034
Synonyms: dystonia 11; DYT11; SGCE-related condition; SGCE-RELATED DISORDERS
Parent terms: is a autosomal dominant disease; is a myoclonic dystonia
